# ATP-dependent peptidase activity

Organism: Arabidopsis thaliana
Source: Gene Ontology annotations
Aspect: molecular function
Evidence codes: IBA biological aspect of ancestor; IDA direct assay; IEA electronic annotation; ISS sequence or structural similarity

Catalysis of the hydrolysis of peptide bonds, driven by ATP hydrolysis.

Genes annotated directly (11):
- CLPC1 (CLPC homologue 1): enables, IDA PMID:7580259
- FTSH1 (FTSH protease 1): enables, IEA; IBA; ISS PMID:11299370
- FTSH11 (FTSH protease 11): enables, IEA; IBA; ISS PMID:12185496
- ftsh7 (FTSH protease 7): enables, IEA; IBA; ISS PMID:11299370
- FTSH8 (FTSH protease 8): enables, IEA; IBA; ISS PMID:11299370
- FTSH6 (FTSH protease 6): enables, IEA; IBA; ISS PMID:11299370
- VAR2 (FtsH extracellular protease family): enables, IEA; IBA; ISS PMID:10849347
- ftsh9 (FTSH protease 9): enables, IEA; IBA; ISS PMID:11299370
- LON1 (lon protease 1): enables, IDA PMID:40685659; IEA; IBA
- FTSH12 (FTSH protease 12): enables, IEA; ISS PMID:14630971
- ftsh3 (FTSH protease 3): enables, IEA; ISS PMID:11299370

Genes annotated directly: enables, IEA; IBA (19):
AT1G09130 VAR1 NCLPP7 CLP2 CLPP5 emb2458 FtsHi1 CLPP4 AT3G02450 clpP EMB3144 LON3 CLPR1 CLPP3 CLPP6 ftsh4 EMB2083 CLPR4 LON4

Genes annotated directly: enables, IEA (7):
- AT3G05775 (lon protease-like protein)
- AT1G56180 (ATP-dependent zinc metalloprotease)
- AT5G27290 (stress regulated protein)
- LON2 (lon protease 2)
- AT2G21960 (uncharacterized protein)
- AT1G54680 (translation initiation factor 3 subunit I)
- ftsh10 (FTSH protease 10)

Identifier: GO:0004176
Parent terms: is a peptidase activity; is a ATP-dependent activity
